Organism: Mus musculus
Source: Alliance of Genome Resources curated wild-type expression (part 1 of 3)
Aspect: anatomical structure
Further genes annotated only to more specific terms: 3689

Genes expressed here (1489):
- Elavl1: (TS28, knock-in reporter) PMID:24194600
- Nxn (nucleoredoxin): (TS28, knock-in reporter) PMID:24194600
- Rnf14: (TS21, RNA in situ) PMID:15618518
- Ino80d: (TS28, knock-in reporter) PMID:24194600
- Sugt1: (TS28, knock-in reporter) PMID:24194600
- Vps4a: (TS28, knock-in reporter) PMID:24194600
- Flywch1: (TS28, knock-in reporter) PMID:24194600
- Cyren: (TS28, knock-in reporter) PMID:24194600
- Rbl2: (TS28, knock-in reporter) PMID:24194600
- Rnf31: (TS28, knock-in reporter) PMID:24194600
- Cdkl4: (TS28, knock-in reporter) PMID:24194600
- Cyb5d2: (TS28, knock-in reporter) PMID:24194600
- Dyrk1a: (TS25, RNA in situ) PMID:8975710; (TS23, RNA in situ) PMID:8975710
- Meis2 (Meis homeobox 2): (TS21, RNA in situ) PMID:15618518
- Tspan18 (tetraspanin 18): (TS28, knock-in reporter) PMID:24194600
- Alg10: (TS28, knock-in reporter) PMID:24194600
- Tmem181a: (TS28, knock-in reporter) PMID:24194600
- Dmrt2 (doublesex and mab-3 related transcription factor 2): (TS21, RNA in situ) PMID:15618518
- Stard10: (TS28, knock-in reporter) PMID:24194600
- Lhfpl6 (LHFPL tetraspan subfamily member 6): (TS23, RNA in situ) PMID:21267068
- Hemgn: (TS28, knock-in reporter) PMID:24194600
- Actg1: (TS28, knock-in reporter) PMID:24194600
- Dnajb12: (TS28, knock-in reporter) PMID:24194600
- Pip5k1c: (TS28, knock-in reporter) PMID:24194600
- Med28: (TS28, knock-in reporter) PMID:24194600
- C1qtnf5: (TS28, knock-in reporter) PMID:24194600
- Sstr4 (somatostatin receptor 4): (TS28, knock-in reporter) PMID:24194600
- Tmem129: (TS28, knock-in reporter) PMID:24194600
- Cxcl12: (TS28, knock-in reporter) PMID:24194600
- Rgs5: (TS28, knock-in reporter) PMID:24194600
- Cdan1: (TS28, knock-in reporter) PMID:24194600
- Angptl4: (TS28, knock-in reporter) PMID:24194600
- Drd2: (TS26, RNA in situ) PMID:9876181
- Fbxl16: (TS28, knock-in reporter) PMID:24194600
- Smarca5: (TS21, RNA in situ) PMID:15618518
- Gabarapl2: (TS28, knock-in reporter) PMID:24194600
- Srp9: (TS28, knock-in reporter) PMID:24194600
- Foxk2: (TS21, RNA in situ) PMID:15618518
- Hspg2: (TS24, immunohistochemistry) PMID:8951060
- Ift46 (intraflagellar transport 46): (TS28, RT-PCR) PMID:25722189
- Dnajc30: (TS28, knock-in reporter) PMID:24194600
- Tfap2e: (TS26, knock-in reporter) PMID:19580868
- Acvr1c (activin A receptor, type IC): (TS28, knock-in reporter) PMID:24194600
- Hmgn2: (TS28, knock-in reporter) PMID:24194600; (TS21, RNA in situ) PMID:15618518
- Fam20a: (TS28, knock-in reporter) PMID:24194600
- Sesn1: (TS28, knock-in reporter) PMID:24194600
- Rasd1: (TS28, knock-in reporter) PMID:24194600
- Eaf1: (TS28, knock-in reporter) PMID:24194600
- Jag2: (TS24, RNA in situ) PMID:9486542; (TS28, knock-in reporter) PMID:24194600
- Cast: (TS28, knock-in reporter) PMID:24194600
- Ing3: (TS21, RNA in situ) PMID:15618518
- Sik1: (TS28, knock-in reporter) PMID:24194600
- Atp6v1f: (TS23, RNA in situ) PMID:21267068
- Mag: (TS28, knock-in reporter) PMID:24194600
- Eif1ad: (TS28, knock-in reporter) PMID:24194600
- Sart1: (TS28, knock-in reporter) PMID:24194600
- Adra2a: (TS28, knock-in reporter) PMID:24194600
- Eci2: (TS28, knock-in reporter) PMID:24194600
- Nudt13: (TS28, knock-in reporter) PMID:24194600
- Unc119b: (TS28, knock-in reporter) PMID:24194600
- Rtn3: (TS21, RNA in situ) PMID:15618518
- Dcc: (TS26, RNA in situ) PMID:9441666; (TS25, RNA in situ) PMID:9441666
- Zfp60: (TS28, knock-in reporter) PMID:24194600
- Mid1: (TS21, RNA in situ) PMID:15618518
- Igfbp3: (TS28, knock-in reporter) PMID:24194600
- Prdm16: (TS21, RNA in situ) PMID:15618518
- Etfbkmt: (TS28, knock-in reporter) PMID:24194600
- Mslnl: (TS28, knock-in reporter) PMID:24194600
- Pdgfa: (TS26, RNA in situ) PMID:1986867
- Polr1g: (TS28, knock-in reporter) PMID:24194600
- Kdm4a: (TS21, RNA in situ) PMID:15618518
- Mmp15: (TS28, knock-in reporter) PMID:24194600
- Syt17: (TS28, knock-in reporter) PMID:24194600
- Esr2: (TS21, RNA in situ) PMID:15618518
- Tmtc4: (TS28, knock-in reporter) PMID:24194600
- Ptma: (TS28, knock-in reporter) PMID:24194600
- Erf: (TS21, RNA in situ) PMID:15618518; (TS28, knock-in reporter) PMID:24194600
- Cdc34: (TS28, knock-in reporter) PMID:24194600
- Zfp386: (TS21, RNA in situ) PMID:15618518
- Tnni1: (TS28, knock-in reporter) PMID:24194600
- Zscan21 (zinc finger and SCAN domain containing 21): (TS21, RNA in situ) PMID:15618518; (TS28, knock-in reporter) PMID:24194600
- Ascl1: (TS21, RNA in situ) PMID:15618518
- Htra2: (TS28, knock-in reporter) PMID:24194600
- Zmiz2: (TS21, RNA in situ) PMID:15618518; (TS28, knock-in reporter) PMID:24194600
- Smim11: (TS28, knock-in reporter) PMID:24194600
- Ccnt2 (cyclin T2): (TS28, knock-in reporter) PMID:24194600
- Sf1: (TS21, RNA in situ) PMID:15618518
- Arhgef15: (TS28, knock-in reporter) PMID:24194600
- Shf: (TS28, knock-in reporter) PMID:24194600
- Rab3c: (TS28, knock-in reporter) PMID:24194600
- Prkab1 (protein kinase, AMP-activated, beta 1 non-catalytic subunit): (TS28, knock-in reporter) PMID:24194600
- Tbck: (TS28, knock-in reporter) PMID:24194600
- Vtn: (TS26, RNA in situ) PMID:7544171
- Fkbp1b: (TS28, knock-in reporter) PMID:24194600
- Nop10: (TS28, knock-in reporter) PMID:24194600
- Etv1: (TS21, RNA in situ) PMID:15618518
- Otx2: (TS21, RNA in situ) PMID:15618518
- Anapc13: (TS28, knock-in reporter) PMID:24194600
- Dpf2: (TS21, RNA in situ) PMID:15618518
- Nbr1: (TS28, knock-in reporter) PMID:24194600
- Dpm3: (TS28, knock-in reporter) PMID:24194600
- Phc2: (TS25, RNA in situ) PMID:15580621
- Pum2: (TS28, knock-in reporter) PMID:24194600
- Nsmf: (TS22, RNA in situ) PMID:15018815
- Olig2: (TS21, RNA in situ) PMID:15618518; (TS24, RNA in situ) PMID:11748136
- Zbtb5: (TS28, knock-in reporter) PMID:24194600
- Adam11: (TS28, knock-in reporter) PMID:24194600
- Trp53: (TS28, knock-in reporter) PMID:24194600
- Slc75a1: (TS28, knock-in reporter) PMID:24194600
- Sh3rf1: (TS21, RNA in situ) PMID:15618518
- Opcml: (TS21, RNA in situ) PMID:39349721
- Rab40c: (TS28, knock-in reporter) PMID:24194600
- Spats1: (TS28, knock-in reporter) PMID:24194600
- Foxp1: (TS28, knock-in reporter) PMID:24194600
- Rft1: (TS28, knock-in reporter) PMID:24194600
- Cd248: (TS28, knock-in reporter) PMID:24194600
- App: (TS28, RNA in situ) PMID:11032903
- Tbx4: (TS21, RNA in situ) PMID:15618518
- Zfp59: (TS21, RNA in situ) PMID:15618518
- Zfp207: (TS21, RNA in situ) PMID:15618518; (TS28, knock-in reporter) PMID:24194600
- Otub1: (TS21, RNA in situ) PMID:15618518; (TS28, knock-in reporter) PMID:24194600
- Emx1: (TS21, RNA in situ) PMID:15618518; (TS28, knock-in reporter) PMID:24194600
- Ssbp2 (single-stranded DNA binding protein 2): (TS28, knock-in reporter) PMID:24194600
- Ramp1: (TS28, knock-in reporter) PMID:24194600
- Nr5a1: (TS21, RNA in situ) PMID:15618518
- Nmral1: (TS28, knock-in reporter) PMID:24194600; (TS23, RNA in situ) PMID:21267068
- Htr1b: (TS28, knock-in reporter) PMID:24194600
- Rap2b (RAP2B, member of RAS oncogene family): (TS28, knock-in reporter) PMID:24194600
- Exosc8 (exosome component 8): (TS28, knock-in reporter) PMID:24194600
- Tst: (TS28, knock-in reporter) PMID:24194600
- Ermp1: (TS28, knock-in reporter) PMID:24194600
- Bola1: (TS28, knock-in reporter) PMID:24194600
- Prodh: (TS28, knock-in reporter) PMID:24194600
- Glra2: (TS28, knock-in reporter) PMID:24194600
- Trib1 (tribbles pseudokinase 1): (TS28, knock-in reporter) PMID:24194600
- Fam20c: (TS28, knock-in reporter) PMID:24194600
- Nav2: (TS23, RNA in situ) PMID:15158073
- Dbx2: (TS21, RNA in situ) PMID:15618518
- Prkcsh (protein kinase C substrate 80K-H): (TS28, knock-in reporter) PMID:24194600
- Hdac2: (TS21, immunohistochemistry) PMID:18651664; (TS21, RNA in situ) PMID:15618518
- Cyp2u1: (TS28, knock-in reporter) PMID:24194600
- Add2: (TS23, RNA in situ) PMID:21267068
- Taf1: (TS21, RNA in situ) PMID:15618518
- Pdzd8: (TS28, knock-in reporter) PMID:24194600
- Etv5: (TS21, RNA in situ) PMID:15618518
- Pdgfra: (TS24, RNA in situ) PMID:11748136
- Pibf1: (TS28, knock-in reporter) PMID:24194600
- Slc35f2: (TS23, RNA in situ) PMID:21267068
- Klhdc2: (TS28, knock-in reporter) PMID:24194600
- Nat8f5: (TS28, knock-in reporter) PMID:24194600
- Tppp: (TS28, knock-in reporter) PMID:24194600
- Strn4: (TS28, knock-in reporter) PMID:24194600
- Mettl22: (TS28, knock-in reporter) PMID:24194600
- Cacng5: (TS23, RNA in situ) PMID:21267068
- Exoc3l (exocyst complex component 3-like): (TS23, RNA in situ) PMID:21267068
- Ift22: (TS28, knock-in reporter) PMID:24194600
- Xpnpep3: (TS28, knock-in reporter) PMID:24194600
- Cd163: (TS28, knock-in reporter) PMID:24194600
- G3bp1 (G3BP stress granule assembly factor 1): (TS28, knock-in reporter) PMID:24194600
- Stim2: (TS28, knock-in reporter) PMID:24194600
- Stx2: (TS28, knock-in reporter) PMID:24194600
- Adcy8: (TS23, RNA in situ) PMID:15844169
- Sox14: (TS21, RNA in situ) PMID:15618518
- Daam2: (TS28, knock-in reporter) PMID:24194600
- Gjc1: (TS28, knock-in reporter) PMID:24194600
- Ube2b: (TS28, knock-in reporter) PMID:24194600
- Lrfn2: (TS28, knock-in reporter) PMID:24194600
- Agpat1 (1-acylglycerol-3-phosphate O-acyltransferase 1): (TS28, knock-in reporter) PMID:24194600
- Atp6v0e2: (TS21, RNA in situ) PMID:15618518
- Arhgef12 (Rho guanine nucleotide exchange factor 12): (TS28, knock-in reporter) PMID:24194600
- Cpt1c: (TS28, knock-in reporter) PMID:24194600
- Gyg1: (TS28, knock-in reporter) PMID:24194600
- Mtf1: (TS28, knock-in reporter) PMID:24194600
- Ift88: (TS28, knock-in reporter) PMID:24194600
- Pcdha: (TS28, RNA in situ) PMID:19625505
- Gpr139: (TS28, knock-in reporter) PMID:24194600
- Ranbp2: (TS28, knock-in reporter) PMID:24194600
- Clpx: (TS28, knock-in reporter) PMID:24194600
- Ppp1r26: (TS28, knock-in reporter) PMID:24194600
- Id4 (inhibitor of DNA binding 4): (TS21, RNA in situ) PMID:15618518
- Dicer1: (TS28, knock-in reporter) PMID:24194600
- Rai14: (TS23, RNA in situ) PMID:11042181
- Atrn: (TS28, knock-in reporter) PMID:24194600
- Pdss2: (TS28, knock-in reporter) PMID:24194600
- Ift74: (TS28, knock-in reporter) PMID:24194600
- Lta4h: (TS28, knock-in reporter) PMID:24194600
- Klf3: (TS21, RNA in situ) PMID:15618518
- Stx3 (syntaxin 3): (TS28, knock-in reporter) PMID:24194600
- Hddc3 (HD domain containing 3): (TS28, knock-in reporter) PMID:24194600
- Syndig1l: (TS28, knock-in reporter) PMID:24194600
- Palb2: (TS28, knock-in reporter) PMID:24194600
- Rin3: (TS28, knock-in reporter) PMID:24194600
- Hmx3: (TS21, RNA in situ) PMID:15618518
- Trim45: (TS21, RNA in situ) PMID:15618518
- Pfdn5: (TS28, knock-in reporter) PMID:24194600
- Efcab6: (TS28, knock-in reporter) PMID:24194600
- Itch: (TS28, knock-in reporter) PMID:24194600
- Btg2: (TS25, RNA in situ) PMID:18195048; (TS28, knock-in reporter) PMID:24194600; 1 more
- Macf1: (TS21, RNA in situ) PMID:15618518
- Foxp4: (TS21, RNA in situ) PMID:15618518
- Maoa: (TS23, RNA in situ) PMID:21267068
- Rbm22 (RNA binding motif protein 22): (TS28, knock-in reporter) PMID:24194600
- Tmed3: (TS28, knock-in reporter) PMID:24194600
- Kcnj3 (potassium inwardly-rectifying channel, subfamily J, member 3): (TS28, knock-in reporter) PMID:24194600
- Inf2: (TS28, knock-in reporter) PMID:24194600
- Pcgf2: (TS28, knock-in reporter) PMID:24194600
- Vps9d1: (TS28, knock-in reporter) PMID:24194600
- Mthfd2: (TS28, knock-in reporter) PMID:24194600
- Ap1g1: (TS28, knock-in reporter) PMID:24194600
- Mnt: (TS21, RNA in situ) PMID:15618518
- Nr2f1: (TS28, knock-in reporter) PMID:24194600; (TS21, RNA in situ) PMID:15618518
- S100a6: (TS28, knock-in reporter) PMID:24194600
- Zfp831: (TS28, knock-in reporter) PMID:24194600
- Srsf11: (TS28, knock-in reporter) PMID:24194600
- Rin1: (TS28, knock-in reporter) PMID:24194600
- Kcnj10: (TS28, knock-in reporter) PMID:24194600
- Il12a: (TS28, knock-in reporter) PMID:24194600
- Synm: (TS28, knock-in reporter) PMID:24194600
- Pes1: (TS28, knock-in reporter) PMID:24194600
- Saxo4 (stabilizer of axonemal microtubules 4): (TS28, knock-in reporter) PMID:24194600
- Rgp1: (TS28, knock-in reporter) PMID:24194600
- Trim35: (TS21, RNA in situ) PMID:15618518
- Lama4: (TS28, knock-in reporter) PMID:24194600
- Gad1 (glutamate decarboxylase 1): (TS23, RNA in situ) PMID:21267068; (TS26, RNA in situ) PMID:9876181
- Dbr1: (TS28, knock-in reporter) PMID:24194600
- Dhx29: (TS28, knock-in reporter) PMID:24194600
- Creb3: (TS21, RNA in situ) PMID:15618518
- Phtf1: (TS21, RNA in situ) PMID:15618518; (TS28, knock-in reporter) PMID:24194600
- Atp6ap2: (TS24, RNA in situ) PMID:15226823
- Hmbs: (TS28, knock-in reporter) PMID:24194600
- Zfp638: (TS21, RNA in situ) PMID:15618518
- Dmrt3 (doublesex and mab-3 related transcription factor 3): (TS21, RNA in situ) PMID:15618518
- Nrxn1: (TS28, knock-in reporter) PMID:24194600
- Gpr176 (G protein-coupled receptor 176): (TS28, knock-in reporter) PMID:24194600
- Klhdc7a: (TS28, knock-in reporter) PMID:24194600
- Polr1a: (TS28, knock-in reporter) PMID:24194600
- Htr1d: (TS28, knock-in reporter) PMID:24194600
- Zbtb43: (TS28, knock-in reporter) PMID:24194600
- Steap3: (TS28, knock-in reporter) PMID:24194600
- Stk16: (TS28, knock-in reporter) PMID:24194600
- Hnrnpab: (TS28, knock-in reporter) PMID:24194600
- Nsg1: (TS28, knock-in reporter) PMID:24194600
- Alx3: (TS21, RNA in situ) PMID:15618518
- Llgl1: (TS21, RNA in situ) PMID:15618518
- Clvs1: (TS28, knock-in reporter) PMID:24194600
- Nsun7: (TS28, knock-in reporter) PMID:24194600
- Sgta: (TS28, knock-in reporter) PMID:24194600
- Gbx1: (TS28, knock-in reporter) PMID:24194600
- 4933427D14Rik: (TS28, knock-in reporter) PMID:24194600
- Ppp1r14b: (TS21, RNA in situ) PMID:15618518; (TS24, immunohistochemistry) PMID:15083373
- Septin6 (septin 6): (TS28, knock-in reporter) PMID:24194600
- Mirlet7d: (TS21, RNA in situ) PMID:31653921
- Ifnk: (TS28, knock-in reporter) PMID:24194600
- Acvr2a: (TS21, RNA in situ) PMID:7821227
- Rmp64: (TS28, knock-in reporter) PMID:24194600
- Nol4l: (TS28, knock-in reporter) PMID:24194600
- Pbx3: (TS28, knock-in reporter) PMID:24194600; (TS23, RNA in situ) PMID:16434237; 3 more
- Mtnr1b: (TS28, knock-in reporter) PMID:24194600
- Enox1: (TS28, knock-in reporter) PMID:24194600
- Mdc1: (TS23, RNA in situ) PMID:21267068
- Lhx9: (TS21, RNA in situ) PMID:9880598
- Fstl1: (TS28, knock-in reporter) PMID:24194600
- Ints10: (TS28, knock-in reporter) PMID:24194600
- Zfp57: (TS21, RNA in situ) PMID:15618518
- Vegfa: (TS22, RNA in situ) PMID:7647376; (TS23, RNA in situ) PMID:7647376
- Csrp3: (TS21, RNA in situ) PMID:15618518
- Ghrhr: (TS28, knock-in reporter) PMID:24194600
- Csk: (TS28, knock-in reporter) PMID:24194600
- Zyx: (TS21, RNA in situ) PMID:15618518
- Bace2: (TS28, RNA in situ) PMID:11032903
- Heg1: (TS28, knock-in reporter) PMID:24194600
- Aplnr: (TS28, knock-in reporter) PMID:24194600
- Mef2a: (TS21, RNA in situ) PMID:15618518
- Dmp1 (dentin matrix protein 1): (TS28, knock-in reporter) PMID:24194600
- Eif4h: (TS28, knock-in reporter) PMID:24194600
- B4gat1: (TS28, knock-in reporter) PMID:24194600
- Ddx39a: (TS28, knock-in reporter) PMID:24194600
- Pcnx3: (TS28, knock-in reporter) PMID:24194600
- Mki67: (TS24, immunohistochemistry) PMID:28766996
- Otud4: (TS28, knock-in reporter) PMID:24194600
- Rab27b: (TS28, knock-in reporter) PMID:24194600
- Nme6: (TS28, knock-in reporter) PMID:24194600
- Ncam1: (TS28, immunohistochemistry) PMID:1723996; (TS27, immunohistochemistry) PMID:1723996; 1 more
- Pigq: (TS28, knock-in reporter) PMID:24194600
- Dpm2: (TS28, knock-in reporter) PMID:24194600
- Nr2c1: (TS21, RNA in situ) PMID:15618518
- Cyb5d1: (TS28, knock-in reporter) PMID:24194600
- Nrg1: (TS26, RNA in situ) PMID:9342050; (TS23, RNA in situ) PMID:9342050
- Dst: (TS28, knock-in reporter) PMID:24194600
- Rcc2: (TS28, knock-in reporter) PMID:24194600
- Lcp1: (TS28, knock-in reporter) PMID:24194600
- Foxo1: (TS21, RNA in situ) PMID:15618518; (TS28, knock-in reporter) PMID:24194600; 1 more
- Fosl2: (TS21, RNA in situ) PMID:15618518
- Zfp106 (zinc finger protein 106): (TS24, RNA in situ) PMID:15656981
- Ankib1: (TS28, knock-in reporter) PMID:24194600
- Cxcr4: (TS22, RNA in situ) PMID:10479460
- Ajuba (ajuba LIM protein): (TS21, RNA in situ) PMID:15618518
- Usp38: (TS28, knock-in reporter) PMID:24194600
- Afap1l2: (TS28, knock-in reporter) PMID:24194600
- Rxfp3 (relaxin family peptide receptor 3): (TS26, RNA in situ) PMID:15351514; (TS24, RNA in situ) PMID:15351514
- Brd3: (TS21, RNA in situ) PMID:15618518
- Tlcd5: (TS28, knock-in reporter) PMID:24194600
- Trpm7: (TS28, knock-in reporter) PMID:24194600
- Tlk1: (TS28, knock-in reporter) PMID:24194600
- Stk38: (TS28, knock-in reporter) PMID:24194600
- Lhx4: (TS21, RNA in situ) PMID:15618518
- Cct4: (TS28, knock-in reporter) PMID:24194600
- Lpar6 (lysophosphatidic acid receptor 6): (TS28, knock-in reporter) PMID:24194600
- Rabl6: (TS28, knock-in reporter) PMID:24194600
- Stk33: (TS23, immunohistochemistry) PMID:16176263
- Adam23: (TS28, knock-in reporter) PMID:24194600
- Kif21a: (TS28, knock-in reporter) PMID:24194600
- Bcl11a: (TS21, RNA in situ) PMID:15618518
- Foxd2: (TS21, RNA in situ) PMID:15618518
- Trim2: (TS21, RNA in situ) PMID:15618518
- Trim28: (TS21, RNA in situ) PMID:15618518
- Nup133: (TS28, knock-in reporter) PMID:24194600
- Cib2: (TS28, knock-in reporter) PMID:24194600
- Chtf18: (TS28, knock-in reporter) PMID:24194600
- Herpud2: (TS28, knock-in reporter) PMID:24194600
- Hoxd11: (TS21, RNA in situ) PMID:15618518
- Ebf1: (TS21, RNA in situ) PMID:15618518
- Ptprs: (TS28, knock-in reporter) PMID:24194600
- Smarcd1: (TS21, RNA in situ) PMID:15618518
- Shisa4: (TS28, knock-in reporter) PMID:24194600
- Pmepa1: (TS28, knock-in reporter) PMID:24194600
- Gnai1: (TS28, knock-in reporter) PMID:24194600
- Fgfr3: (TS28, northern) PMID:8382556
- Smarce1: (TS21, RNA in situ) PMID:15618518
- Plat: (TS28, knock-in reporter) PMID:24194600
- Pdk4: (TS28, knock-in reporter) PMID:24194600
- Eps8l1: (TS28, knock-in reporter) PMID:24194600
- Hmgb1: (TS21, RNA in situ) PMID:15618518
- Zbtb4: (TS28, knock-in reporter) PMID:24194600
- Fbxo30: (TS28, knock-in reporter) PMID:24194600
- Dnm1: (TS28, knock-in reporter) PMID:24194600
- Ppt2: (TS28, knock-in reporter) PMID:24194600
- Bicdl1: (TS28, knock-in reporter) PMID:24194600
- Acadm: (TS28, knock-in reporter) PMID:24194600
- Snapin: (TS28, knock-in reporter) PMID:24194600
- H1f10: (TS28, knock-in reporter) PMID:24194600; (TS27, immunohistochemistry) PMID:28766996; 1 more
- Cops7a: (TS28, knock-in reporter) PMID:24194600
- Sars1: (TS28, knock-in reporter) PMID:24194600
- Arnt2: (TS21, RNA in situ) PMID:12502753
- Zzef1: (TS28, knock-in reporter) PMID:24194600
- Hibadh: (TS28, knock-in reporter) PMID:24194600
- Synrg: (TS28, knock-in reporter) PMID:24194600
- Btrc: (TS28, knock-in reporter) PMID:24194600
- Cilk1: (TS28, knock-in reporter) PMID:24194600
- Lifr: (TS28, knock-in reporter) PMID:24194600
- Tulp3: (TS28, knock-in reporter) PMID:24194600
- Atn1 (atrophin 1): (TS28, knock-in reporter) PMID:24194600
- Sun2: (TS28, knock-in reporter) PMID:24194600
- Rnf112: (TS28, knock-in reporter) PMID:24194600
- Coq2: (TS28, knock-in reporter) PMID:24194600
- Arrb1: (TS28, knock-in reporter) PMID:24194600
- Crbn: (TS28, knock-in reporter) PMID:24194600
- Sp3: (TS21, RNA in situ) PMID:15618518
- Kifc3: (TS28, knock-in reporter) PMID:24194600
- Arrdc1: (TS28, knock-in reporter) PMID:24194600
- Rbms1: (TS28, knock-in reporter) PMID:24194600
- Zfp39: (TS21, RNA in situ) PMID:15618518
- Dnajc18: (TS28, knock-in reporter) PMID:24194600
- Grik1: (TS28, knock-in reporter) PMID:24194600
- Asic4: (TS23, RNA in situ) PMID:21267068
- Kif26b: (TS28, knock-in reporter) PMID:24194600
- Meox2: (TS21, RNA in situ) PMID:15618518
- Mrps18c: (TS28, knock-in reporter) PMID:24194600
- Dmac2l: (TS28, knock-in reporter) PMID:24194600
- Phpt1: (TS28, knock-in reporter) PMID:24194600
- Foxn3: (TS21, RNA in situ) PMID:15618518
- Axin2: (TS28, knock-in reporter) PMID:24194600
- Ap3s2: (TS28, knock-in reporter) PMID:24194600
- Zfp346: (TS28, knock-in reporter) PMID:24194600
- Dhx30: (TS28, knock-in reporter) PMID:24194600
- Ctso: (TS28, knock-in reporter) PMID:24194600
- Egr4: (TS28, knock-in reporter) PMID:24194600
- Hes1: (TS21, RNA in situ) PMID:15618518
- Clcc1: (TS28, knock-in reporter) PMID:24194600
- Irx4: (TS21, RNA in situ) PMID:15618518
- Ppp1r9b (protein phosphatase 1, regulatory subunit 9B): (TS28, knock-in reporter) PMID:24194600
- Chrm4 (cholinergic receptor, muscarinic 4): (TS28, knock-in reporter) PMID:24194600
- Limch1: (TS28, knock-in reporter) PMID:24194600
- Usf3: (TS28, knock-in reporter) PMID:24194600
- Lsamp: (TS21, RNA in situ) PMID:39349721
- Chn1: (TS28, knock-in reporter) PMID:24194600
- Il33 (interleukin 33): (TS28, knock-in reporter) PMID:24194600
- Scarb1: (TS28, knock-in reporter) PMID:24194600
- Slc1a3: (TS25, RNA in situ) PMID:8601800; (TS28, knock-in reporter) PMID:24194600; 2 more
- Abitram: (TS28, knock-in reporter) PMID:24194600
- B3gnt7: (TS28, knock-in reporter) PMID:24194600
- Stxbp1: (TS28, knock-in reporter) PMID:24194600
- Rtraf (RNA transcription, translation and transport factor): (TS28, knock-in reporter) PMID:24194600
- Gpr158 (G protein-coupled receptor 158): (TS28, knock-in reporter) PMID:24194600
- Dnttip1: (TS28, knock-in reporter) PMID:24194600
- Pde8a: (TS28, knock-in reporter) PMID:24194600
- Gpr17: (TS28, knock-in reporter) PMID:24194600
- Nr3c1: (TS21, RNA in situ) PMID:15618518
- Adgra1: (TS28, knock-in reporter) PMID:24194600
- Gsx1: (TS21, RNA in situ) PMID:15618518
- Tor1aip1 (torsin A interacting protein 1): (TS28, knock-in reporter) PMID:24194600
- Golga7: (TS28, knock-in reporter) PMID:24194600
- Hexb: (TS28, knock-in reporter) PMID:24194600
- Nup62: (TS28, knock-in reporter) PMID:24194600
- Eef1akmt2 (EEF1A lysine methyltransferase 2): (TS28, knock-in reporter) PMID:24194600
- Sumo1: (TS28, knock-in reporter) PMID:24194600
- Smarcd3: (TS21, RNA in situ) PMID:15618518
- Taar2: (TS28, knock-in reporter) PMID:24194600
- Fzd5: (TS28, knock-in reporter) PMID:24194600
- Fmc1: (TS28, knock-in reporter) PMID:24194600
- Spata6: (TS28, knock-in reporter) PMID:24194600
- Trim62: (TS21, RNA in situ) PMID:15618518
- Mlc1: (TS28, knock-in reporter) PMID:24194600
- Ets1: (TS21, RNA in situ) PMID:15618518
- Neurod1: (TS21, RNA in situ) PMID:15618518; (TS21, RNA in situ) PMID:20058311
- Elof1: (TS28, knock-in reporter) PMID:24194600
- Nr1i2: (TS21, RNA in situ) PMID:15618518
- Dse: (TS28, knock-in reporter) PMID:24194600
- Toe1: (TS28, knock-in reporter) PMID:24194600
- Ryr2: (TS28, knock-in reporter) PMID:24194600
- Mast3: (TS28, knock-in reporter) PMID:24194600
- Peli1: (TS28, knock-in reporter) PMID:24194600
- Whamm: (TS28, knock-in reporter) PMID:24194600
- Drc8 (dynein regulatory complex subunit 8): (TS28, knock-in reporter) PMID:24194600
- Nat1: (TS28, knock-in reporter) PMID:24194600
- Hmga1: (TS28, knock-in reporter) PMID:24194600
- Arap1: (TS28, knock-in reporter) PMID:24194600
- Vim: (TS23, immunohistochemistry) PMID:18192284
- Ift43: (TS28, knock-in reporter) PMID:24194600
- Irak2 (interleukin-1 receptor-associated kinase 2): (TS28, knock-in reporter) PMID:24194600
- Pdpn (podoplanin): (TS28, knock-in reporter) PMID:24194600
- E2f1: (TS21, RNA in situ) PMID:15618518
- Fam217b: (TS28, knock-in reporter) PMID:24194600
- Zfp961: (TS28, knock-in reporter) PMID:24194600
- Pbx1: (TS21, RNA in situ) PMID:15618518
- Spef1 (sperm flagellar 1): (TS28, knock-in reporter) PMID:24194600
- Ifng: (TS28, knock-in reporter) PMID:24194600
- Gabpa: (TS21, RNA in situ) PMID:15618518
- Col6a2 (collagen, type VI, alpha 2): (TS28, knock-in reporter) PMID:24194600
- Rev3l: (TS28, knock-in reporter) PMID:24194600
- Ift172: (TS28, knock-in reporter) PMID:24194600
- Slc8a3: (TS28, knock-in reporter) PMID:24194600
- Pkp4: (TS28, knock-in reporter) PMID:24194600
- Foxd1: (TS21, RNA in situ) PMID:15618518
- Tcf20: (TS21, RNA in situ) PMID:15618518
- Hoxa7: (TS21, RNA in situ) PMID:15618518
- Heyl: (TS28, knock-in reporter) PMID:24194600
- Mybl1: (TS21, RNA in situ) PMID:15618518
- Klf7: (TS28, knock-in reporter) PMID:24194600; (TS21, RNA in situ) PMID:15618518
- Lpp: (TS28, knock-in reporter) PMID:24194600
- Pigm: (TS28, knock-in reporter) PMID:24194600
- Peli3: (TS28, knock-in reporter) PMID:24194600
- Btbd1: (TS28, knock-in reporter) PMID:24194600
- Mapkap1: (TS28, knock-in reporter) PMID:24194600
- Ptpdc1: (TS28, knock-in reporter) PMID:24194600
- Plpp3: (TS28, knock-in reporter) PMID:24194600
- Klhl8 (kelch-like 8): (TS28, knock-in reporter) PMID:24194600
- Lhx8: (TS21, RNA in situ) PMID:15618518
- Pno1: (TS28, RNA in situ) PMID:23029399
- Trip13: (TS28, knock-in reporter) PMID:24194600
- Cabp1: (TS28, knock-in reporter) PMID:24194600
- Kcna1: (TS28, knock-in reporter) PMID:24194600
- Atp1b2: (TS28, western) PMID:28373281
- Acvr1: (TS28, knock-in reporter) PMID:24194600
- Prkab2: (TS28, knock-in reporter) PMID:24194600
- Anapc15: (TS28, knock-in reporter) PMID:24194600
- Rint1: (TS28, knock-in reporter) PMID:24194600
- Mrpl22: (TS28, knock-in reporter) PMID:24194600
- Adar: (TS28, knock-in reporter) PMID:24194600
- Rheb (Ras homolog enriched in brain): (TS23, RNA in situ) PMID:21267068
- Krit1: (TS28, knock-in reporter) PMID:24194600
- Plxnb1: (TS22, RNA in situ) PMID:15661641
- Nhlh2: (TS21, RNA in situ) PMID:15618518; (TS28, knock-in reporter) PMID:24194600
- Ankub1: (TS28, knock-in reporter) PMID:24194600
- Ddit3: (TS28, knock-in reporter) PMID:24194600
- Gpr137b: (TS28, knock-in reporter) PMID:24194600
- Arrb2: (TS28, knock-in reporter) PMID:24194600
- Retsat: (TS28, knock-in reporter) PMID:24194600
- Cnbp: (TS28, knock-in reporter) PMID:24194600
- Tmed10: (TS28, knock-in reporter) PMID:24194600
- Pcna: (TS21, immunohistochemistry) PMID:18651664
- Foxl1: (TS21, RNA in situ) PMID:15618518
- Xlr3b (X-linked lymphocyte-regulated 3B): (TS22, RT-PCR) PMID:15908953
- Zfpl1: (TS28, knock-in reporter) PMID:24194600
- Gfod2: (TS28, knock-in reporter) PMID:24194600
- Ahr: (TS21, RNA in situ) PMID:15618518
- Sptbn2: (TS28, knock-in reporter) PMID:24194600
- Klf16: (TS22, RNA in situ) PMID:11744383; (TS24, RNA in situ) PMID:11744383
- Sdha: (TS28, knock-in reporter) PMID:24194600
- Dppa1: (TS28, knock-in reporter) PMID:24194600
- Slc46a3: (TS28, knock-in reporter) PMID:24194600
- Mesp2: (TS21, RNA in situ) PMID:15618518
- Ascc2: (TS28, knock-in reporter) PMID:24194600
- Il31ra: (TS28, knock-in reporter) PMID:24194600
- Fgfr2: (TS28, northern) PMID:8382556
- Ube2m: (TS28, knock-in reporter) PMID:24194600

Structure: olfactory lobe
Identifier: EMAPA:17778
Parent terms: part of telencephalon
Child terms with annotated genes: olfactory cortex (2095); main olfactory bulb (3780); accessory olfactory bulb (58); accessory olfactory bulb anlage (16)
